Gene set: PMC11328671-jitc-12-4-s003.pdf-438-ZBTB12_ZBTB12
Species: Homo sapiens
Database: Harmonizome dataset Rummagene Transcription Factor Associations 2026
Study: PMC11328671
Set type: transcription factor
Association: gene-transcription factor associations from automated text-mining of biomedical literature
Measurement: association by text-mining

Genes (53):
TSLIG1, ZBTB14, ZBTB16, ZBTB17, ZBTB18, ZBTB2, ZBTB20, ZBTB21, ZBTB22, ZBTB24, ZBTB25, ZBTB26, ZBTB3, ZBTB32, ZBTB33, ZBTB34, ZBTB37, ZBTB38, ZBTB39, ZBTB4, ZBTB40, ZBTB41, ZBTB42, ZBTB43, ZBTB44,
ZBTB45, ZBTB46, ZBTB47, ZBTB48, ZBTB49, ZBTB5, ZBTB6, ZBTB7A, ZBTB7B, ZBTB7C, ZBTB8A, ZBTB8B, ZBTB9, ZC2HC1A, ZC2HC1B, ZC2HC1C, ZC3H10, ZC3H11A, ZC3H12A, ZC3H12B, ZC3H12C, ZC3H12D, ZC3H13, ZC3H14, ZC3H15,
ZC3H18, ZC3H3, ZC3H4
